Organism: Candida dubliniensis CD36
Source: Gene Ontology annotations
Aspect: molecular function
Evidence codes: IEA electronic annotation

Genes annotated directly: enables, IEA (15):
KIN3, RAD53, GIN4, RIO2, TPK2, CST20, IPL1, PKC1, MEC1, CD36_10270, TPK1, HRK1, CD36_06280, CD36_52940, PKH3

Further genes annotated to more specific terms (6):
CD36_05940 CD36_82230 CEK2 HOG1 MKC1 SSK2

GO term: protein serine/threonine kinase activity
Catalysis of the reactions: ATP + protein serine = ADP + protein serine phosphate, and ATP + protein threonine = ADP + protein threonine phosphate.
Identifier: GO:0004674
Parent terms: is a protein kinase activity
Child terms with annotated genes: cyclin-dependent protein serine/threonine kinase activity (1); MAP kinase activity (2); ribosomal protein S6 kinase activity (1); MAP kinase kinase kinase kinase activity (1); RNA polymerase II CTD heptapeptide repeat kinase activity (3); histone H3S10 kinase activity (1)
